# H3K27me3 Chondrocytes from Bone Marrow Derived Mesenchymal Stem Cell Cultured Cells

Organism: Homo sapiens
Source: Enrichr library Epigenomics Roadmap HM ChIP-seq
Set type: genes marked by a histone modification in a cell type, from ChIP-seq
Resource: http://www.roadmapepigenomics.org/

Genes (617):
ABCG2, ABHD12B, ABI3, ACOT12, ACP5, ACSL4, ACTRT2, ADAM23, ADAM30, ADAM33, ADAM6, ADAM8, ADARB2, ADCY8, AHSP, AIFM3, AJAP1, AKR1B10, AKR1B15, ALDH1A3, ALOX15, ANKRD45, ANKRD55, ANO9, ANXA3,
APLNR, APOE, APOO, AQP3, AQP4, AQP5, ARAP2, ARK2C, ARMCX5, ARMCX5-GPRASP2, ART1, ARVCF, ASB11, ASPDH, ATAD3A, ATAD3B, ATAD3C, ATRNL1, AVP, AVPR1A, BAIAP3, BCL2L10, BEAN1, BEST2, BIK,
BMP5, BMP6, BSND, BTG4, BTN1A1, C1QA, CA2, CACNA1E, CACNA1H, CADPS, CALY, CASKIN1, CBFA2T3, CBLN1, CBLN4, CCBE1, CCKAR, CD24, CD300LD, CD34, CD3G, CD8B, CD8B2, CDCP1, CDH16,
CDH8, CERS3, CES5A, CGN, CGREF1, CHAD, CHDH, CHN1, CHRFAM7A, CHRNA7, CHRNG, CHST9, CKM, CLCA4, CLCN4, CLDN10, CLDN18, CLDN7, CLEC14A, CLEC1A, CLIC5, CLVS2, CNDP1, CNFN, CNKSR2,
CNTN4, CNTN5, CNTNAP4, CNTNAP5, COL6A5, COX6B2, CREB3L3, CRIP3, CRYBB2, CSH1, CSH2, CSHL1, CSMD1, CTNNA3, CTNND2, CXCR4, CYFIP2, CYP24A1, CYP2F1, CYP2F2P, DAO, DDIT4L, DEFB125, DEFB129, DGKZ,
DHDH, DIO3, DIRAS2, DLGAP1, DLX4, DMRTA1, DMRTB1, DNAH11, DNAH12, DNAH8, DNAJB3P, DOCK8, DOK6, DPEP1, DPF1, DPYSL2, DRD4, DSC2, DSG2, DYRK4, EDARADD, EDN3, ELAVL2, ELAVL4, ELMO1,
ELOVL2, EML6, EMX1, EPB41L3, EPHA7, EPHB2, EPHX4, EPO, ESX1, ESYT3, EVI5, EXPH5, F11R, F2RL1, FABP1, FABP9, FAM135B, FAM169A, FAM3D, FBN2, FCER2, FERD3L, FGF11, FGF12, FGF20,
FGFBP1, FGFR4, FLT4, FOXI2, FOXR2, FRMD4B, FRMPD4, FSIP2, FSTL4, FUT2, FUT2BP, FUT9, FXYD7, FZD10, GAB3, GABBR2, GABRA2, GABRB3, GAD1, GAL, GALNT13, GALNTL6, GAPDHS, GCG, GCK,
GDPD5, GH1, GH2, GIMAP8, GIPC2, GKAP1, GLA, GLB1L3, GLDN, GLT1D1, GNA14, GPHB5, GPM6A, GPR139, GPR15, GPR158, GPR160, GPR26, GPR50, GPRASP2, GPX5, GRB7, GRHL2, GRIA1, GRIN1,
GRIN2D, GRIN3B, GRM3, GRM6, GSG1L, GSTM3, GVINP1, HAAO, HAO1, HCN1, HCRTR1, HEPHL1, HES7, HIF3A, HLA-DQA1, HLA-DQA2, HMGCLL1, HNF4A, HNRNPH2, HS3ST4, HSF4, HTR1A, ICOSLG, IFITM5, IGFBP2,
IL17D, IL17RB, IL1R2, INPP4B, ISM2, JAG2, JPH1, JUP, KANK3, KCNA1, KCNH7, KCNH8, KCNJ3, KCNK10, KCNMB2, KCNMB3, KHDRBS2, KIF17, KIF26A, KIRREL2, KISS1R, KLB, KLC3, KLHL35, KLK1,
KRT25, KRT4, KRTAP10-1, KRTAP10-10, KRTAP10-11, KRTAP10-12, KRTAP10-2, KRTAP10-3, KRTAP10-4, KRTAP10-5, KRTAP10-6, KRTAP10-8, KRTAP10-9, KRTAP12-2, KRTAP12-3, LAMA1, LCE1B, LCE1C, LCE1E, LCE1F, LHFPL3, LINC00261, LMO1, LMOD2, LONRF3,
LRFN5, LRP1B, LRRC25, LRRC3B, LRRC43, LSAMP, MAL, MAP3K15, MAP7D3, MC3R, MDGA2, MEOX2, MFSD2B, MGAT3, MGAT4A, MIP, MIR1247, MIR1264, MIR129-2, MIR147B, MIR190B, MIR29B2, MIR29C, MIR34C, MIR9-1,
MIXL1, MMD2, MMP17, MMP24, MMP28, MRGPRD, MRGPRX2, MRGPRX3, MSC, MSMB, MT1X, MT2A, MT3, MYH14, MYLK4, MYO5C, MYO7A, NAALAD2, NANOG, NANOGP1, NANOGP8, NCAM2, NELL1, NES, NETO1,
NEUROG1, NIPAL1, NKAIN1, NKAIN4, NLGN4X, NLGN4Y, NLRP6, NMUR1, NODAL, NOL4, NOTUM, NOVA1, NOX1, NPAS4, NPFFR1, NPW, NPY2R, NR0B1, NR1I3, NRARP, NRG1, NRG3, NTS, NUP210, OCLN,
OGDHL, OLFM2, OPRK1, OR2A14, OR2K2, OR52A5, OR7A10, OR7A17, OTOS, OTP, OXGR1, PALM3, PAPLN, PAPOLB, PARM1, PAX6, PCDH17, PCDH20, PCDH7, PCDHAC1, PCDHAC2, PCP4, PCSK9, PCYT1B, PDGFRL,
PF4, PF4V1, PGM5, PHYHIP, PIK3C2G, PKD1L2, PKP2, PLA2G2F, PLA2G3, PLCG2, PLD5, PLEKHB1, PLS1, PM20D2, PMFBP1, PNMA2, PNMT, PNOC, PODN, PODXL, POU1F1, PPARG, PPM1N, PPP1R14C, PPP1R14D,
PPP1R17, PRDM14, PRKCB, PRM2, PROK1, PROX1, PRR5, PRSS1, PRSS2, PRSS3, PRSS3P2, PRTG, PRTN3, PSAPL1, PTPN5, PTPRD, PTPRN2, PTPRT, RAB40A, RAB40AL, RAB40B, RALYL, RAPGEF4, RASL10A, RBM11,
RBM46, RCSD1, REM1, RFPL1, RFPL2, RFPL3, RFPL4A, RFPL4AL1, RGMA, RGR, RGS11, RHBDL3, RHOBTB1, RHOXF1, RIIAD1, RIPK4, RNF180, RNF220, RNF39, ROBO1, ROBO2, RPRM, RUNDC3B, RYR1, S100A9,
SACK1B, SALL1, SALL3, SAMD12, SAMD5, SAXO4, SCGB1C1, SCGB1C2, SCNN1B, SEMA6A, SERPINA10, SERPINA7, SERTM1, SFRP5, SH3GL3, SHC2, SHH, SHISA3, SHISA6, SHROOM2, SIGLEC10, SIGLEC11, SIGLEC14, SIGLEC16, SIGLEC5,
SLA, SLAIN1, SLC16A12, SLC22A3, SLC23A2, SLC25A18, SLC26A9, SLC27A6, SLC2A14, SLC2A3, SLC34A1, SLC35F1, SLC35F3, SLC36A2, SLC37A2, SLC38A1, SLC40A1, SLC4A11, SLC6A18, SLC6A3, SLC7A2, SLC9A3, SLCO1C1, SLCO2A1, SLCO5A1,
SMPX, SNX22, SORBS2, SORCS1, SORCS3, SOSTDC1, SOX3, SP8, SPHKAP, SPINT3, SPOCK3, SPTBN4, SRMS, SRSF12, SSTR4, ST14, ST8SIA1, ST8SIA3, ST8SIA6, STAC2, STEAP4, STK33, STMN3, STOML3, STX11,
STXBP2, SULT2A1, SV2C, SYCP2L, SYNE2, SYT10, SYT6, TAC1, TAC3, TACR3, TAS2R39, TAS2R40, TAS2R60, TAS2R7, TAT, TCERG1L, TCL1A, TDRD5, TEKT2, THSD7B, TLL2, TLR2, TMC5, TMC6, TMEM125,
TMEM132C, TMEM145, TMEM150C, TMEM213, TMEM215, TMEM229A, TMEM235, TMIE, TNFRSF8, TNFSF9, TNN, TRIM17, TRPA1, TRPM2, TSHB, TTC39A, TTLL10, TTR, TUBB4A, UCMA, UCN, UGT1A3, UGT1A4, UGT1A5, UNC13A,
URI1, USP43, VIL1, VIPR2, WAS, WDR72, XKR4, YPEL4, ZBBX, ZCCHC12, ZCCHC18, ZDHHC15, ZDHHC19, ZFYVE28, ZIC3, ZMAT4, ZNF804A
